# granuloma formation

Organism: Mus musculus
Source: Gene Ontology annotations
Aspect: biological process
Evidence codes: IMP mutant phenotype

The formation of nodular inflammatory lesions, usually small or granular, firm, persistent, well-structured, and containing compactly grouped T lymphocytes and modified phagocytes such as epithelioid cells, giant cells, and other macrophages. Granuloma formation represents a chronic inflammatory response initiated by various infectious and noninfectious agents. The center of a granuloma consists of fused macrophages, which can become necrotic.

Genes annotated directly (3):
- Abcc1 (ATP-binding cassette, sub-family C member 1): acts upstream of or within, IMP (part of response to Gram-positive bacterium; occurs in lung) PMID:12296850
- Unc13d (unc-13 homolog D): acts upstream of or within, IMP PMID:17420270
- Cebpb (CCAAT/enhancer binding protein beta): involved in, IMP PMID:17911624

Identifier: GO:0002432
Parent terms: is a immune effector process; part of chronic inflammatory response
